TG(14:0/20:3n6/20:2n6)
Homo sapiens, Harmonizome dataset HMDB Metabolites of Enzymes

Link: http://www.hmdb.ca/metabolites/HMDB42618
Set type: metabolite
Association: protein-metabolite associations by manual literature curation
Measurement: association by literature curation

Genes (34):
APOA1, APOA4, APOA5, APOB, APOC3, APOE, CD36, CEL, CES1, CETP, CPT1A, CPT1B, CPT2, DGAT1, DGAT2, LIPA, LIPC, LIPE, LIPF, LIPG, LPL, MGLL, MOGAT1, MOGAT2, MOGAT3,
MTTP, P4HB, PLB1, PNLIP, PNLIPRP1, PNLIPRP2, PNPLA3, PNPLA4, SLC27A1
